Organism: Homo sapiens
Source: Harmonizome dataset TISSUES Text-mining Tissue Protein Expression Evidence Scores
Set type: tissue
Association: protein-tissue associations from automated text-mining of biomedical literature
Measurement: association by text-mining

Genes (1193):
GKN2, POLR1H, AKT1, BAX, CASP3, CDH1, TP53, CCND1, GKN1, RUNX3, CIAPIN1, BIRC5, ANXA5, PTGS2, MMP9, MET, EGFR, ERBB2, MMP2, CDKN1A, CASP9, TFF1, STAT3, GAST, TNFSF10,
RPL6, TMC1, CACYBP, PTEN, RUFY3, CASP8, PCNA, CDK2, FGFR2, CD44, SKP2, RASAL1, PLAU, VEGFC, PARP1, VEGFA, CDKN2A, BCL2L12, CCNB1, ABCB1, ZEB2, MTOR, ZFHX3, MIR185, POPDC3,
BCL2L1, DNTT, BIRC7, MMP7, RPS13, CCKBR, TMEM140, TGFB1, ARHGDIB, RPS27, PHF10, TNFRSF10A, CDX2, BCL2, JUN, EZH2, PTBP3, FASLG, CDK4, HIF1A, CLDN18, PAK4, MIR21, RPL23, TFF2,
PDCD4, NAIF1, TYMP, TYMS, SMAD2, SCGB2A1, DNMT1, PRKG2, MDK, CDH17, BECN1, S100P, SP1, NOL8, BCL2L10, ZEB1, CDK6, KLF8, CDKN1B, PAK1IP1, XIAP, GAS2L3, MUC2, GDF15, ABCG2,
HDAC9, REG4, MYC, SRC, MDM2, CFLAR, FN1, SIAH1, TERT, PRKD2, MIR146A, H3-7, SPINT2, GLI1, MLH1, H3-3B, H3-3A, CCN1, CTSE, TBX1, KLK13, RPS6KB1, JAK2, LIMS2, CXXC4,
ENOX2, DGCR6L, ZBTB8A, ZBTB2, DPYD, CXCL8, HPSE, MAPK3, CCNE1, LZTFL1, SMAD4, A4GNT, HRAS, COPS8, REEP2, GSDMD, POT1, ING4, SMAD3, UMPS, HBEGF, FOXM1, MUC1, IGF1R, TIMP2,
NFKBIA, PTGR2, RASSF1, GSDMA, SEMA5A, FGF7, CDC25C, RECK, SPHK1, TCIM, IRX1, MMP1, ERBB3, MIR17, CDX1, ZDHHC14, PEBP1, RAC1, PDIA2, HNF4A, RAB40C, AIMP1, EIF2AK3, ILK, PXN,
RHPN1, MUC6, DNMT3B, AURKA, SPINT1, MIR19A, S100A4, MORC2, HGFAC, TNFRSF10B, RABL2A, RABL2B, KCMF1, CDKL1, TFF3, PLK1, TMEM97, RAC3, MIR133B, KDM4B, MMP14, NDRG1, CBX7, MIR107, SLC25A26,
CDH2, CDC25A, CXCL12, PRNP, MIR145, MUC5B, AREG, GSDMC, PIR, FBXL5, ETS1, MIR214, GSK3B, FOS, SAPCD2, DAPK2, S100A6, IRX3, PROM1, SFRP1, CER1, CHD5, CBL, SHH, IGHV3-30,
KIF2C, SUN5, ROCK1P1, IL32, TSPO, MMP11, XAF1, H2BC21, PPARG, RELA, PPP2R5E, PAK1, ZNF664, CDC25B, SKP1, LIMS1, TIAM1, IFI27, VAV3, DRAM1, TCF19, HMGB3, ATF4, HGF, KDR,
ALKBH2, FLT1, ARHGAP4, EIF4EBP1, YBX1, CD82, SORCS3, DAPK1, NDUFA13, ARID1A, ABCC3, IL24, TXNDC5, ST6GALNAC1, ICAM1, LAMC2, ROCK1, ODC1, CD34, MIR221, CASP2, OIP5, ETV4, NT5C3A, ITM2C,
TSPYL5, PINX1, PREX2, CDK1, PCCA, FERMT2, HSPD1, EGR1, ZNRF3, DCBLD2, PAQR3, FNDC1, SERPINI1, S100A11, PTPN4, DDX42, SERPINB5, RCC2, S100A1, GSTP1, HDAC1, SLC7A5P2, BAMBI, TAP2, PCDH10,
CXCR4, TNF, PLCE1, PPP1R1B, VWCE, MIR25, CMTM3, TIAL1, ETV7, CDCP1, DIABLO, MEX3D, ST3GAL4, SRPX, ATP1B1, GNA14, POPDC2, HMGB1, ZKSCAN1, CCNL2, NPRL2, URGCP, ST3GAL6, SOCS1, TSPYL4,
MIR15B, PAK5, KRAS, CTTN, MYCT1, CIP2A, WASF2, IFITM1, FLT4, PIK3CA, MAGEA3, IQGAP1, HSPA4, IGSF11, TNFAIP1, PLK4, TGFBR2, LGALS7, BBC3, TSG101, CDC42, FUT5, MMP17, GPR34, TOP1,
TXNL1, MYO5B, AKR1C2, CD55, MGAT5, HDC, MIR222, RPL15, ABCC1, NEK8, ITGB1, CASP6, DUT, ZNF135, SOX2, HMGA2, RARA, TWIST1, AQP3, KLK12, ARAP3, STMN1, TMEFF2, AIFM1, NOTCH1,
ENO1, RBX1, PHB1, SOX4, ZNF23, MIR93, OLFM4, ZNF365, SUFU, NELFB, HNRNPA2B1, RHBDF1, PDIA5, CDK7, ERCC1, E2F1, BIRC3, LRRC3B, IRF1, SMARCAD1, FSD1, AFP, FBXW7, ID1, TRAK1,
VEZT, GAPDH, IFT172, NRAS, MAPK14, TIMP1, LGALS3, CD164, EPHA2, PKN1, ITGB4, HOXD10, FOXO1, DACH1, ADAM29, FUT3, ST14, CSNK2A2, MIR100, MIR22, PIK3R1, RPSA, GNAO1, CTNNB1, ADAM17,
KRT18, NOP53, RNF31, KLF6, SMAD7, CLIC1, BIRC2, CCN2, DICER1, NUCLEOLIN, KRT20, RHOJ, NUPR1, ENDOG, STAT1, SCGB2A2, HMX2, JADE1, GSDMB, SAMD4A, MMP28, TRPM7, MT2A, LOC102724852, PSMA3,
ING5, RHOB, UPRT, GPC3, CAPN10, FSCN1, MIR215, PUF60, SENP3, CAPZA1, IL22RA1, ANXA1, H4C3, H4C2, H4C1, H4C6, H4C5, H4C4, H4C12, H4C11, H4C9, H4C8, H4C15, H4C14, H4C13,
LIMS3, H4C16, RBMXL1, KCNE2, GOLM1, NEDD9, PIP5KL1, PTPN11, MAPK8, BSG, HIPK1, FLOT2, CENPH, BCL2L11, MKRN1, MXD1, MTDH, TKTL1, LRPPRC, FOXO6, CORO1C, SRI, MIR363, CITED2, BTF3,
VASH2, SEMA6B, F2R, SAE1, YY1, HDAC2, HFE, KLK10, ING1, EPB41L3, MYEOV, ACTB, CDC42SE1, CCR4, HDGF, FRZB, ITGB1BP1, SLMAP, CARD10, ANXA10, CCK, EIF5A2, ADRM1, GAS1, GALNT2,
TRAF3IP2, GSDME, RARS1, CASP7, SIRT1, WNT5A, ETV1, ESM1, KAT2B, ZIC1, WWP2, MCRIP2, ACTG1, PLAAT3, VASP, RFX3, TOX4, GSTA3, DNAJB9, GSTA4, GSTA2, TRIM25, MAPK9, IL6, KIF22,
MED19, MMP10, PFDN4, GSTA1, IL1B, H2AX, ERAS, ATM, CSGALNACT1, FBP2, HDAC10, SSX2IP, PPP2R1B, CCN4, NDRG2, STARD13, PDHB, KLF4, RARB, WFDC1, HSP90B1, PIGC, MIR191, HSP90AA1, PDCD2,
FSCN3, ATP4A, CEACAM6, DHRS4, NOP56, UVRAG, MAP3K11, PRDX6, IL26, OPRD1, RNMT, FSCN2, SOS1, MIR98, CCT5, SPP1, IQGAP2, FOXP3, TLR4, BANF2, VEGFD, NRDC, ING2, DLL4, LZTS1,
SUN1, SOCS6, ZNF148, HDAC3, DTL, FUCA2, TACC1, TP53INP1, KLRK1, ATF6, PRKN, CHRM5, PPP1R10, NBPF10, CALN1, NBPF15, AACS, ISM1, BOP1, TOB1, CCDC134, ATP2C1, SCARF2, UAP1, NBPF8,
GPR146, APEH, AGA, GPR107, AGL, PFKFB4, DIRAS3, ARHGEF6, PDCD2L, SEMA3B, SLU7, TIMP3, ATP2A3, MIR181C, WEE1, ZNF267, GIPC2, GADD45A, ORC5, PHB2, HMCES, COMMD5, GPR160, EIF6, CHEK1,
RILP, RB1, PSD, VLDLR, TMEM207, CIB1, MIR26B, MDGA2, VOPP1, RBL2, FZD1, UPF1, FZD10, CCND3, PFKFB1, OR2D2, SSTR1, NET1, AK6, A4GALT, CCNG2, HSPA8, ZNF2, WNT8A, ATP4B,
ANGPTL6, FZD3, MAGEE1, CDK10, PBLD, PCDH7, PFKFB2, XRN1, PRR13, CCT3, RASSF10, GGT2P, WTAP, CEACAM5, LIPF, SCRN1, REPS1, RFPL1, PCSK9, MCM2, CMTM8, ZNF222, WNT10A, CLDN9, PLAAT1,
RHOXF2, PDCD6IP, ST3GAL3, CAPZA3, LGALS7B, CLVS1, RGMA, TMX1, MCM7, MRPL12, IER2, LMO7, NKX1-1, USP10, ADAM9, CELA2A, WNT6, KLF12, MTA1, RAB25, MACC1, STX7, WNT5B, LATS2, AXIN1,
KIAA1549, GIPC1, VANGL1, CA13, WWOX, NOD1, WNT8B, F2RL1, RAB23, ACIN1, GALNT3, MAPK4, VSNL1, WNT2B, CAPG, ARPC2, WNT10B, ALOX12, WNT7B, LGALS1, RGS19, DKK3, GGT1, REPS2, BAG1,
RAB34, COL4A3, BMP1, PMS1, CTSZ, PDSS2, RAD17, NDST1, USP7, SLC35C1, POLR3B, EIF4A3, WNT11, BCL7A, LAMTOR3, MIR223, PTPN1, NAGA, FANCB, CHFR, PFKFB3, SUV39H2, APAF1, EEF2K, PKD1P6,
HSPA5, UQCRFS1, SELENBP1, ABO, HLTF, CD40, MIR130B, RAB35, WNT3A, CDC73, DDB2, STRAP, BANP, LAMTOR5, TMPRSS3, IL17RC, TMSB4X, NACC1, MIR31, NBR1, TMEM132D, TRA2B, CD74, BUB1, SULF1,
MARK1, KEAP1, ZNF10, IL15RA, CPT1C, MYCBP, LRBA, STAM, ZNF331, SSBP1, MMP3, CD24, GATA6, AGK, NF1, FZD7, YAP1, SFN, PYM1, STX4, PTGDR, CCL20, DMBT1, TNKS, EZR,
MAP2K7, SUV39H1, WNT9B, S100A7, JAG1, ZNF559, GRHL2, ATF3, WNT3, ERCC3, SFRP5, SOSTDC1, PLK2, LDOC1, GLI2, CCNH, SLC1A2, GABRE, MTSS1, FRAT2, PNPO, HMOX1, ARF4, RIPK4, LRP2,
CENPQ, RTKN, RNH1, ARR3, FAF1, HTRA1, PMS2, SAG, ARPP21, MT-ATP8, TP73, ITGA5, MT1X, ANXA3, CNTN1, DEUP1, EPHB6, VCP, PTP4A1, MMP15, FUT6, JAK1, ZNF629, ZNF763, ZNF501,
CAV1, CXCR1, ZNF569, PPIG, TOX, CCSER1, BMI1, PRDM2, TERF1, AGER, FRS2, OPHN1, ACTR2, ZNF44, PTGES3, DAP, VASH1, TJP1, TPM4, CTPS1, ZNF177, ATP5PF, FER1L4, DLC1, SRSF1,
PIM3, ALPK2, VIPR2, SLC2A1, PRDM5, PEX19, CLDN6, CSTF3, ACR, ADAM8, NR2F1, CTNND1, RENBP, AHRR, AK2, ATR, DEFB105B, LZIC, NDUFC2, PTGER1, ACTR3, RBBP9, MIR212, HNRNPK, GH2,
HHIPL2, HINT1, EPHX3, LEPR, RHOU, CLDN4, HHIP, ANXA2, HRH2, ZFP82, FAT1, DACT1, CLDN1, RSRC2, CLDN7, ZFYVE1, GUSB, PIM2, CSF2, KDM5A, HPGD, ATF2, FUT2, ADAM12, RNF180,
PCDH1, HSF1, TRIM28, NKD2, DIO1, NEIL1, COL4A1, KDM1A, ADGRG1, SAT1, ST7L, CAMK1, ADGRB1, RASSF7, TCEAL7, FRAT1, HSD17B1, PNPT1, MLF1, VSIG1, FUT8, ROCK2, ADAMTS9, DSTN, LDB3,
SMAD6, DDX5, HNRNPC, RAP1A, IFIT2, CD151, KCNB2, PIK3R3, ZNF224, RNASEH1, KIF4A, THBS2, GADD45B, RGS1, PDCD5, CDC37, MACROD2, MIR192, ITGB5, KCNC2, FZD8, SND1, MAP3K6, CAGE1, SKA1,
BCAS4, CREG1, EPGN, MAD2L2, SARS1, FZD5, GIPC3, PPIC, GPBAR1, FZD9, FBXO17, MAP1LC3B, MUC4, HTATIP2, TCF4, STC2, CAPN9, ZKSCAN7, RAB26, SCGB3A1, ELANE, ENAH, ADO, NAA10, CSTB,
RHOD, SERPINB6, SELE, ITGA3, FAM120A, SLC25A6, PSPH, PTPRG, KLK1, FZD6, CGA, TFRC, LDLRAD4, BCL2L2, FZD2, PHF19, PSRC1, SCGB1D1, TPBG, PTPRB, L1CAM, NANOG, PML, TNC, WNT1,
PRC1, DDIT3, KCNA6, PDGFB, ADAM15, GLIS2, PDXK, CTU2, SLBP, GRK2, ADGRE5, CA3, PTCH1, TNFRSF6B, CHD8, AMIGO2, CASP8AP2, PSEN2, BRINP3, ZNF436, FAP, DAP3, BCL6B, NQO1, NAXE,
BMP5, DNPH1, FHIT, OTP, IGF2BP1, VIPR1, AXL, AGTR1, MIRLET7B, MLC1, LXN, FGF6, CRK, SOX18, ARHGEF1, TSPAN1, FZD4, SELPLG, ZFP36L1, OSR1, CD247, SERPINB2, ERBIN, MARVELD2, TSPAN8,
WNT2, STARD3, CDK8, EXTL3, PLCG1, NGDN, TPR, PTGFR, ALDH3A1, PEG10, HLA-DPB1, HLA-A, GRIN2A, NR1H4, GRP, OR10A4, BAD, TRAF1, DNM2, PTPRD, MSLN, RDX, CD2, BBS2, VDAC1,
FLNC, IL1A, STAT6, SSR2, FGFR1, GABARAP, TOP3A, BAK1, SST, SNORA29, ZMYND10, RAPGEF1, MAPT, CD160, LAMB3, TICAM2, RAC2, MCL1, LEP, PRDX4, TGFBR1, GIT1, LASP1, TXN2, GRB2,
THBS1, B4GALNT2, APOE, CREM, MUTYH, MIF, LEF1, CEACAM1, GDF11, TNFSF14, MAP4, AGAP2, SYK, RAB28, CARD17P, GPX3, ITGA6, CFL1, PLAUR, CYP24A1, PSAT1, TXNDC17, PRKACB, LAMP1, PGAP3,
STYK1, FLNA, MSN, ACVR1B, EPCAM, KRT8, LY96, FADD, IL4R, IL11, DECR1, GCDH, TYRO3, COL1A2, RXRA, AURKB, RRM2, MAP2K1

Gene set: gastric cancer cell
Gastric cancer is a cancer of the stomach. (BRENDA Tissue and Enzyme Source Ontology, BTO_0000498)
